Organism: Caenorhabditis elegans
Source: WormEnrichr library KEGG 2019
Set type: genes taking part in a curated pathway

Genes (36):
aco-1, aco-2, acs-19, afmd-1, agxt-1, C05D11.5, C13B9.2, C45E5.1, ctl-1, ctl-2, ctl-3, cts-1, dld-1, F41E6.5, gcsh-1, gcsh-2, gcst-1, gldc-1, gln-1, gln-2, gln-3, gln-5, gln-6, icl-1, kat-1,
mce-1, mdh-1, mdh-2, mel-32, mmcm-1, pcca-1, pccb-1, pgph-1, pgph-2, pgph-3, T02G5.7

Set: Glyoxylate and dicarboxylate metabolism
